GCM1 (GCM transcription factor 1)
Homo sapiens, ChIP-Atlas target genes

Method: ChIP-seq peaks within 1 kb of the transcription start site, averaged over public experiments; at most 1,000 genes are listed

Genes ranked by mean peak score (51):
PGK1, PGF, SGCB, LMO2, CSRNP1, AP5B1, SMPDL3A, CAV1, ARHGEF3, EEF1A1, CA2, GRHL3, PRRT1B, FBXW5, C8G, NINJ2, RAC3, TJP1, ENDOG, ETV3, PLA2G15, CRTC3, MTMR12, ZFAT, FAM162B,
FJX1, TMEM59, SYDE1, N4BP3, TTC21B, PDXK, SOWAHB, TKFC, HINT1, DDB1, TMEM70, RNF220, LMO7, NNT, FOXJ3, ATP2B1, TRAM2, CTDSP1, ABCC10, SLBP, MYO5A, GPR160, IL20RA, GAPDH, ADAM8,
ERVW-1
